Organism: Homo sapiens
Source: Human Phenotype Ontology gene annotations

Genes with this phenotype in their diseases (1):
- NDUFS4 (NADH:ubiquinone oxidoreductase subunit S4): mitochondrial complex I deficiency, nuclear type 1 (OMIM:252010)

Phenotype: Acute necrotizing encephalopathy
Identifier: HP:0006965
Parent terms: is a Acute encephalopathy
